GO term: microfilament motor activity
Species: Rattus norvegicus
Database: Gene Ontology annotations
Description: A motor activity that generates movement along a microfilament, driven by ATP hydrolysis.
Identifier: GO:0000146
Synonyms: actin filament motor activity; actin-activated ATPase activity; actin-dependent ATPase activity; actin-filament motor activity
Parent terms: is a cytoskeletal motor activity; is a polypeptide conformation or assembly isomerase activity; is a ATP-dependent activity
Child terms with annotated genes: plus-end directed microfilament motor activity (3)
Aspect: molecular function
Evidence codes: IBA biological aspect of ancestor; IDA direct assay; IEA electronic annotation; IMP mutant phenotype; ISO sequence orthology; ISS sequence or structural similarity; TAS traceable author statement

Genes annotated directly (26):
- Myh15 (myosin, heavy chain 15): enables, IBA; IEA
- Actc1 (actin, alpha, cardiac muscle 1): enables, ISO
- Myo1c (myosin 1C): enables, IDA PMID:15647165; IDA PMID:20039646; IDA PMID:21680745; IBA; 2 more
- Myh9 (myosin, heavy chain 9): contributes to, ISO | enables, ISS; IBA; ISO
- Myh14 (myosin heavy chain 14): contributes to, IEA; ISO | enables, IEA; ISO
- Myh7b (myosin heavy chain 7B): enables, IBA; IEA
- Myh8 (myosin heavy chain 8): enables, ISO
- Myh7 (myosin heavy chain 7): enables, IMP PMID:15020307; IBA; IEA; ISO
- Myo3a (myosin IIIA): enables, IBA; IEA; ISO
- Myo1d (myosin ID): enables, IDA PMID:12719468; IDA PMID:15853803; IBA
- Myh13 (myosin heavy chain 13): enables, IEA
- Myo10 (myosin X): enables, ISS
- Myl6l2 (myosin light chain 6 like 2): enables, ISS; IBA; ISO
- Myh1 (myosin heavy chain 1): enables, TAS PMID:8227143
- Myh10 (myosin heavy chain 10): contributes to, ISO | enables, IBA; ISO
- Myo9b (myosin IXb): enables, IDA PMID:16179355; IMP PMID:16179355; IEA; ISS; 2 more
- Myl6 (myosin light chain 6): enables, ISS; ISO
- Myo9a (myosin IXA): enables, IEA; IBA
- Tnnt2 (troponin T2, cardiac type): contributes to, ISO
- Myo7a (myosin VIIA): enables, IDA PMID:12466270; IEA; ISO
- Myo3b (myosin IIIB): enables, IBA; IEA; ISO
- Myo5a (myosin VA): enables, IDA PMID:16030255; IBA; IEA; ISO
- LOC102551071 (myosin light polypeptide 6-like): enables, ISS; ISO
- Myh3 (myosin heavy chain 3): enables, IBA; IEA; ISO
- Myh6 (myosin heavy chain 6): enables, IMP PMID:15020307; IBA; IEA; ISO
- Myo1b (myosin Ib): enables, IDA PMID:15647165; IDA PMID:17298083; IDA PMID:21680745; IBA; 2 more

Genes annotated directly: enables, IBA (15):
Myo1e, Myo1f, Myo5b, Myo1a, Myo1h, Myh11, Myl1_v1, Myl6bl1, Myo1g, Myo19, Myo5c, Myh4, Myl1, Myo7b, Myo15a
